Set: embryonic forelimb morphogenesis
Species: Homo sapiens
Database: Harmonizome dataset GO Biological Process Annotations 2023
Description: The process, occurring in the embryo, by which the anatomical structures of the forelimb are generated and organized. The forelimbs are the front limbs of an animal, e.g. the arms of a human. (Gene Ontology, GO_0035115)
Link: http://amigo.geneontology.org/amigo/term/GO_0035115
Set type: biological process
Association: gene-biological process associations from curated gene annotations
Measurement: association by literature curation

Genes (9):
- CACNA1C (calcium voltage-gated channel subunit alpha1 C)
- NIPBL (NIPBL cohesin loading factor)
- OSR2 (odd-skipped related transciption factor 2)
- OXSR1 (oxidative stress responsive kinase 1)
- TBX3 (T-box transcription factor 3)
- TBX5 (T-box transcription factor 5)
- TFAP2A (transcription factor AP-2 alpha)
- WNT7A (Wnt family member 7A)
- ZNF358 (zinc finger protein 358)
